PAPLN (Homo sapiens): relations recorded in MSigDB transcription factor motif sets

PAPLN has its expression controlled by FOXO4; HNF4A; LEF1; NF1; NR2F2; PITX2; PPARA.